Organism: Homo sapiens
Source: Enrichr library GWAS Catalog 2025
Set type: genes mapped to variants associated with a trait
Resource: https://www.ebi.ac.uk/gwas

Genes (54):
A2ML1, ABT1, ADAD2, ADAMTSL1, ADGRV1, ALDH1A2, AQP9, BAG6, BBX, BMP6, BRCA2, BTN3A1, CHRNA5, CHRNB4, COL21A1, CRTAM, DST, EPHB1, FCHO2, FOXN3, FSTL4, FUT4, HLA-B, HLA-C, HLA-DQA1,
HLA-DRB1, HLA-E, HMGN4, HOXA1, IER3, IL33, MARCHF1, NEDD9, NEU1, NRP1, PHC1, PIWIL4, PPP2R3A, RAD52, RGS6, SCIN, SFTA2, SGCZ, SH3GL2, SKAP2, SPNS3, STK33, TMA16, TMEM179, TRIM39-RPP21,
UBE2G1, UMAD1, VSTM1, ZNF322

Set: SMALL CELL LUNG CARCINOMA
